Organism: Homo sapiens
Source: Harmonizome dataset TISSUES Text-mining Tissue Protein Expression Evidence Scores
Set type: tissue
Association: protein-tissue associations from automated text-mining of biomedical literature
Measurement: association by text-mining

Genes (165):
TTN, DNAH8, TPM1, KRT77, MYL12A, NEB, TPM2, MB, MYH6, MYL2, MYBPC1, MGAM, ZFPM1, TEX15, CAST, TNNT2, EIF2B5, CRP, UCK1, UCKL1, MYH1, UCK2, ALKBH1, MDH2, MDH1,
ATP11A, ALYREF, CAPN2, PFKM, MYLK, CAPN3, AK1, PKLR, PNMA2, NMS, INS, OAZ3, CHRFAM7A, CAPNS1, TNNT3, PKM, PAGE5, SMUG1, AMIGO2, F8, CALM3, CALM2, CALM1, JMJD6, TNNI1,
OBSCN, HTRA1, MYO10, TMOD1, GYS1, HES4, CFHR1, ACAP3, AKR1B1, RPL22, CEL, CS, BMP2, MYBPC2, DMD, TMOD4, LDHB, PYGB, PYGL, MYOD1, PYGM, CTSB, TPM3, MYOM2, STK10,
SRM, RHOD, CTSD, IDH3G, YWHAZ, GYG1, ESD, LSR, PIK3C2A, IDH3A, TNNT1, VKORC1, GH1, MAP9, IDH3B, GAPDH, MSRA, S100A1, CTSS, LPL, F2, ADCY4, TNNI3, NF1, MYOG,
SETD2, ADCY7, C1QTNF5, PABPN1, RNPEP, EIF2S1, MYBPC3, ADCY5, MYF5, RHOA, CKMT1A, ADCY1, ADCY9, ADCY3, LDHA, YWHAQ, F3, CKMT2, CALD1, SETD1A, UNK, NME3, NME4, CKMT1B, GPX5,
GPX4, GSN, RBP2, ANXA6, SAT1, ADCY10, TRDN, AFP, IDH2, CTSL, GPX1, ADAM12, CSNK2A1, ADCY8, ALB, LIPC, AMPD3, S100B, DYSF, SACS, ADCY6, CTSH, PRDX2, CASP9, CFL1,
CKB, HADH, EFS, CASP3, MYF6, CASP8, PARP1, CKM, DNTT, ACO2, IVD, TSKU, AMELY, AMELX, BAX

Set: psoas
Either of two muscles of the loin that rotate the hip joint and flex the spine. (BRENDA Tissue and Enzyme Source Ontology, BTO_0001140)
